GO term: solute:proton symporter activity
Species: Canis lupus familiaris
Database: Gene Ontology annotations
Description: Enables the transfer of a solute or solutes from one side of a membrane to the other according to the reaction: solute(out) + H+(out) = solute(in) + H+(in).
Identifier: GO:0015295
Synonyms: solute:hydrogen symporter activity
Parent terms: is a proton transmembrane transporter activity; is a solute:monoatomic cation symporter activity
Child terms with annotated genes: amino acid:proton symporter activity (3); carbohydrate:proton symporter activity (4); myo-inositol:proton symporter activity (1); peptide:proton symporter activity (2); lactate:proton symporter activity (3); folic acid:proton symporter activity (1)
Aspect: molecular function
Evidence codes: IEA electronic annotation

Genes annotated directly (1):
- SLC11A2 (solute carrier family 11 member 2): enables, IEA

Further genes annotated to more specific terms (14):
LOC100686848, LOC119866851, SLC15A1, SLC15A2, SLC16A3, SLC25A18, SLC2A13, SLC36A1, SLC36A2, SLC45A1, SLC45A2, SLC45A3, SLC45A4, SLC46A1
